GO term: RNA-DNA hybrid ribonuclease activity
Species: Caenorhabditis elegans
Database: Gene Ontology annotations
Description: Catalysis of the endonucleolytic cleavage of RNA in RNA-DNA hybrids to 5'-phosphomonoesters.
Identifier: GO:0004523
Synonyms: calf thymus ribonuclease H activity; ribonuclease H activity; RNase H activity
Parent terms: is a RNA endonuclease activity producing 5'-phosphomonoesters, hydrolytic mechanism
Aspect: molecular function
Evidence codes: IBA biological aspect of ancestor; IDA direct assay; IEA electronic annotation

Genes annotated directly (5):
- rnh-1.0 (Ribonuclease H1;ribonuclease H): enables, IDA PMID:16403028; IEA; IBA
- rnh-1.1 (ribonuclease H): enables, IDA PMID:16403028; IEA; IBA
- rnh-1.2 (ribonuclease H): enables, IEA; IBA
- rnh-1.3 (RNase H type-1 domain-containing protein): enables, IEA; IBA
- rnh-2 (Ribonuclease H2 subunit A): enables, IEA; IBA

Genes annotated directly: enables, IBA (4):
- T09F3.4 (39S ribosomal protein L22, mitochondrial)
- crn-1 (Flap endonuclease 1)
- K12D12.5 (RNase H domain-containing protein)
- T09F3.5 (RNase H type-1 domain-containing protein)
